Set: inactivating
Species: Homo sapiens
Database: Harmonizome dataset GeneRIF Biological Term Annotations
Set type: biological term
Association: gene-biological term associations from literature-supported statements describing functions of genes
Measurement: association by literature curation

Genes (197):
ARMC5, MAP3K3, PTPN11, PBRM1, LEF1, MMP2, HSP90AB1, ESR2, FANCD2, CCAR2, ADH5, LZTS2, SMARCA4, ATG12, MAPK1, OTUD4, FOXO1, LOX, NRP1, RB1, ATRX, HSD17B1, PGR, CERT1, GRN,
FSHR, SERPINE1, EPM2A, BRCA2, MPO, GALNT12, F5, CSNK1G2, AKT1, SPOCK2, CASP7, CAMK2A, TPO, ADAMTS7, MEN1, BAP1, SETD2, CCNT1, BMP2, GNRHR, PTCH1, PDE8B, KAT2B, TP63, GATA1,
HSD11B1, GRK2, BTG2, CDKN2A, PTGES3, CYP11A1, SMAD4, FBXW7, TAGLN2, RAC1, LMAN1, CYP2D6, IKBKB, NFKB1, CCNB1, SOX11, MCFD2, CYP11B2, SLC26A4, HSD17B2, CASR, NOTCH2, ARID2, KISS1, STK11,
TSPYL2, CASP10, LHCGR, CREBBP, GHSR, F8, RET, RNF216, ESCO2, AVPR2, BMPR2, ABCC8, PPM1D, ADIPOR1, KCNJ11, PHEX, SFRP1, OGT, PPM1A, GCK, MAP1LC3B, WNK1, F3, LHB, BMPR1A,
NOS3, LEMD3, CDK1, KISS1R, TGFBR1, KDM6A, NACC1, SEMA3B, NQO1, TSHR, APC, PRKAR1A, IGF1R, ADAMTS15, IL32, WWP1, CDC73, TSPY1, IGF1, FOXO3, CLPTM1, FOXF1, GNRH1, CUX1, ZMPSTE24,
PPARA, BAX, BRCA1, TP53, CDC42, PIK3CA, GDI1, PRDX6, TGFB1, RGS2, MDM2, C1GALT1C1, NOTCH1, FGF23, CDK14, PTHLH, RPS6KA1, ANK3, FLT3, B3GALNT1, MAPK14, DMP1, AKR1C2, ITGB1, SLC16A1,
FANCC, IGFBP3, SLC30A2, SMAD2, DUOX1, TNFAIP3, FBXO10, AKR1C3, STAG2, GATA6, FCGR2A, TGIF1, MYC, GSK3B, SIAH1, PARP1, BLVRA, CTNNA1, SUV39H1, SMAD3, EED, CYP26A1, GADD45A, DAXX, ENPP1,
CRYAA, MMP9, DIO2, PDK3, BRAF, YBX1, PTP4A3, KDM5C, SUFU, HNF1A, SYNJ2, CDKN1B, TG, GP6, GSTP1, PTEN, ARID1A, DUOX2, SNRPN, GNAS, LACRT, CARM1
